pyridoxal 5'-phosphate synthase (glutamine hydrolysing) activity
Dictyostelium discoideum, Gene Ontology annotations

Catalysis of the reaction: D-ribose 5-phosphate + D-glyceraldehyde 3-phosphate + L-glutamine = pyridoxal 5'-phosphate + L-glutamate + 3 H2O + phosphate. The reaction occurs in two steps: L-glutamine + H2O = L-glutamate + NH4+, and subsequently D-ribose 5-phosphate + D-glyceraldehyde 3-phosphate + NH4+ = pyridoxal 5'-phosphate + 4 H2O + phosphate.

Identifier: GO:0036381
Parent terms: is a amine-lyase activity
Aspect: molecular function
Evidence codes: IEA electronic annotation; ISS sequence or structural similarity

Genes annotated directly (2):
- DDB_G0288299 (vitamin B6 biosynthesis family protein): enables, IEA
- DDB_G0288305 (SNO glutamine amidotransferase family protein): enables, IEA; ISS
